Organism: Mus musculus
Source: Alliance of Genome Resources disease annotations
Evidence codes: IEA electronic annotation

Associated genes (1):
- Itpr1 (inositol 1,4,5-trisphosphate receptor 1): implicated via orthology, IEA based on ITPR1 (Hsa)

Disease: Gillespie syndrome
A syndrome characterized by iris hypoplasia, congenital hypotonia, cerebellar hypoplasia, variably cognitive impairment, and ataxia that has material basis in heterozygous, homozygous, or compound heterozygous mutation in the ITPR1 gene on chromosome 3p26.1.
Identifier: DOID:0111578
Synonyms: aniridia, cerebellar ataxia, and mental deficiency; aniridia, cerebellar ataxia, and mental retardation; aniridia-cerebellar ataxia-intellectual disability syndrome; aniridia, cerebellar ataxia, mental deficiency; GLSP; partial aniridia-cerebellar ataxia-mental retardation
Parent terms: is a autosomal genetic disease; is a cerebellar ataxia; is a intellectual disability; is a aniridia; is a syndrome
